Organism: Homo sapiens
Source: miEAA, miRPathDB GO Biological process mature

microRNAs (1):
hsa-miR-135a-5p

microRNA set: netrin-activated signaling pathway
